Regulation of TP53 Activity through Acetylation
Rattus norvegicus, Reactome, Enrichment Map gene sets

Identifier: R-RNO-6804758.1
Note: members projected from human orthologs

Genes (29):
Akt1, Akt2, Akt3, Brd1, Brd7, Brpf1, Brpf3, Chd3, Chd4, Ep300, Gatad2a, Gatad2b, Hdac1, Hdac2, Ing2, Ing5, Kat6a, Map2k6, Mbd3, Meaf6, Mta2, Pin1, Pip4k2a, Pip4k2b, Pip4k2c,
Pip4p1, Pml, Rbbp7, Tp53
